increased spinal cord size
Mus musculus, Mouse Genome Informatics, Mammalian Phenotype annotations of single-gene genotypes

larger appearance of the spinal cord

Identifier: MP:0002809
Synonyms: enlarged spinal cord size
Parent terms: is a abnormal spinal cord morphology

Genes whose perturbation gives this phenotype (5):
- Hoxb13 (homeobox B13): Hoxb13<tm2Mrc>/Hoxb13<tm2Mrc> PMID:12679105; Hoxb13<tm1Mrc>/Hoxb13<tm1Mrc> PMID:12679105; Hoxb13<tm3Mrc>/Hoxb13<tm3Mrc> PMID:12679105; 1 more
- Fkbp8 (FK506 binding protein 8): Fkbp8<Gt(OST287985)Lex>/Fkbp8<Gt(OST287985)Lex> PMID:18003640
- Ambra1 (autophagy/beclin 1 regulator 1): Ambra1<Gt(pGT1.8geo)1Fcec>/Ambra1<Gt(pGT1.8geo)1Fcec> PMID:17589504
- Psap (prosaposin): Psap<tm2Suz>/Psap<tm2Suz> PMID:11371512
- Gdf11 (growth differentiation factor 11): Gdf11<tm1Sjl>/Gdf11<tm1Sjl> PMID:30661984
